Photoreceptors, Eye
Drosophila melanogaster, singleCellBase

Subtypes: Photoreceptor precursors
Papers: Identification of genomic enhancers through spatial integration of single-cell transcriptomics and epigenomics
Tissue: Eye

Markers, PMID 32431014 (10):
- Lcp65Af (Lcp65Af)
- dac (dachshund)
- pncr002-3B
- ev
- CG11905 (uncharacterized protein)
- CG5835 (uncharacterized protein)
- CG4914 (uncharacterized protein)
- CG31997 (uncharacterized protein)
- tov (tiny ovaries)
- Optix (optix)
